Organism: Danio rerio
Source: Alliance of Genome Resources disease annotations
Evidence codes: IEA electronic annotation

Associated genes (1):
- cxcr2 (C-X-C motif chemokine receptor 2): implicated via orthology, IEA based on CXCR2 (Hsa)

Disease: severe congenital neutropenia 13
A severe congenital neutropenia that is characterized by early-childhood onset of recurrent oral, skin, and respiratory infections associated with peripheral neutropenia that has material basis in homozygous or compound heterozygous mutation in the CXCR2 gene on chromosome 2q35.
Identifier: DOID:0060973
Synonyms: CXCR2-RELATED CONDITION; SCN13; warts, hypogammaglobulinemia, infections, and myelokathexis syndrome 2; WHIMS2; WHIM syndrome 2
Parent terms: is a severe congenital neutropenia; is a autosomal recessive disease
